MDAMB157
Homo sapiens, Harmonizome dataset CCLE Cell Line Gene Expression Profiles

disease: carcinoma (mammary gland primary) (Cell Line Ontology, CLO_0007632)

Set type: cell line
Association: gene-cell line associations by differential expression of gene across cell lines
Measurement: gene expression by microarray

High expression (361):
ZNF471, CARMN, DNAJB13, ZNF71, ZNF565, ZNF568, HDAC3, ZNF585A, USP16, LOC100505555, WDR13, LOC100507033, FUNDC1, PAIP2, HCRTR2, ZNF569, FBXL7, HMGCLL1, SRD5A2, LRFN3, FBXO38, ZNF793, ZNF829, ZNF354A, POM121L9P,
LEFTY2, RNF14, CENPA, FAAP24, RBIS, ACSM5, SEC61B, ATRX, DUSP15, ZNF567, TSIX, GPKOW, PDE6A, C19orf12, FMO2, DIP2C, ZNF189, SOX18, ECPAS, LOC339975, ZNF383, ZFP28, ZNF287, C5orf58, LINC00597,
ATP5F1C, MBTPS2, PCDHGC3, ZNF875, METTL22, ZNF441, DPM1, RBP7, ZNF470, ZNF500, DPH3P1, CHODL, ZNF582, THAP8, ISOC2, MED14, DIP2A, CCNE1, PRR16, TCFL5, IL17B, CNIH4, BRK1, SBSPON, HARS2,
CATSPERT, PPEF1, GUCY1B1, PGF, ANKRD9, RPS14, TRIM41, TMEM190, SEC61A2, IDO2, LINC00685, AMZ2, METTL6, COL5A3, DPY19L1P1, CPQ, MTBP, CLUL1, CENPW, ZNF146, ZNF585B, NRBP1, PFN4, TBCB, URI1,
PSMG2, ETAA1, ZNF527, PHYH, POP4, ISCA2, ECHDC3, SUGCT, EXOC7, ZNF583, ZNF667, UBE2V2, HMGXB3, CMC4, CCDC34, CPB1, CLXN, ZNF483, CLIP3, HES4, ZNF302, ZNF382, ZFP82, PRDM6, RWDD3,
ZBTB8A, PRPF18, ARMC1, UBE2E1, NUP85, ADGRE1, UBXN2A, TTK, LOC728485, DHRSX, ALKBH7, FAM133A, KIF1B, ZNF566, PTPN2, TCEA2, KCNE4, HEY1, MTIF2, DNAJC18, NXNL2, CLK4, ZNF507, USP9X, EMILIN2,
THAP1, ZNF850, ZC3HAV1, ADGRA2, LZIC, GNPAT, ZNF367, UGGT2, OR51E1, SDC2, STRN, RBM27, ZNF682, PRDX4, NDC80, IFT43, FANCB, UBE2Q2, XIST, IFT74, ZSCAN31, NDUFA2, C5orf34, PCDHB9, AHSA2P,
LENG8, MLH3, DPH3, MALRD1, MIIP, GUK1, RHOBTB1, ANAPC11, RAB2A, STON1, ROS1, ACOT9, LINC00471, FOXS1, HOXC12, USP25, DPT, ROMO1, SKA2, PTBP2, SPATA24, CXorf58, IFI27L1, ZNF440, RASL12,
FTSJ1, SEPTIN4, NLGN4X, RBSN, ZNF436-AS1, PSMD8, ICMT-DT, PCDHGA10, NDUFA1, LOC100507520, FAM171B, HCCS, PLCL1, MIS12, PDGFRB, RTF2, TFPT, UBB, SLC27A6, CYS1, ZNF442, TRPC3, FBXL21P, FMO3, GATA5,
MCRIP1, ZBED8, CD14, RBM17, SNAP47, MID1, NRBP2, KIN, MAPK9, IFNGR2, SCARA5, CCDC102B, SDHAF1, SNX7, TRIM37, CHM, RBMS3, RASSF9, DNM3OS, XPO1, RPS6KC1, ATP5PO, ELSPBP1, RB1CC1, SPARC,
CAMTA1, ENDOV, NR2E1, GALR2, ASIC3, MGC45800, ZNF260, OLFM2, PLA2G7, MTNAP1, VBP1, TRAV16, LIN37, LOC339803, TMEM147, SAP30L, FBXO4, PEAK1, FIBIN, SLC30A3, COX6B1, EIF2B2, GGT5, FBXO17, ZNF257,
TSEN34, ELAVL2, ATP6V1G3, COL14A1, RPL10, ZNF624, LSM11, HSF2BP, TRPC6, UCKL1, PABPC4L, ZNF670, EFNB3, LOC100506922, NPY, GOLGA7, ZMAT2, TUBD1, PTRHD1, ZBED1, EIF3K, LOC643733, LRRC3, ADAMTS5, AMZ2P1,
BMP5, CHN1, DNASE1L1, RABEP1, NDUFB2, AURKA, KRABD4, MAP4K3, SUV39H2, CEP112, TAF1B, S1PR3, HSPA14, TBC1D25, TTLL2, BOD1, IFT70B, SLC6A16, LOC642852, GPR137C, VAMP7, P4HA3, CH25H, RASSF1, WTIP,
EXOSC10, ARL16, TBC1D19, LOC100289092, PRAF2, NFU1, SRA1, FRMD6-AS1, ZNF630, KLHDC8B, SLITRK5, C8orf76, RALA, ZNF300, FSAF1, SLC26A10P, CNST, GNA14, GGPS1, PHTF2, XIAP, CAPSL, SLC25A33, SHE, ZNF846,
ANKRD16, PHF20L1, INTS7, PRSS35, ATP5MJ, CSTF1, PROSER3, ZNF529, RNF20, ZNF93, MED11

Low expression (363):
STAG1, TENT4A, MED16, ANP32A, MARCHF7, RAB14, PHKB, AP3D1, CA4, DEDD2, CNOT6L, NCK1, FBXO33, DMXL1, CRISP2, RANBP10, PLK5, CMAS, MED29, NDUFA10, IPO8, SPG11, CDK9, B2M, ZDHHC7,
PARP11, PPP6R2, PEX5, C12orf60, ZNF45, PSPC1, NELFA, LINC01554, PVALB, ZMYM5, SERPINB10, ETNK1, ANP32A-IT1, LOC400099, NFE2L1, PLXNB2, UGGT1, TLR7, RUVBL2, TM7SF3, CTNNA1, OPA3, GPR20, MBTPS1, ZNF600,
FBXO46, NECAP1, LINC02877, RNF212, LOC146513, RTN3, CDH20, LINC00615, SEZ6, PIH1D1, ERMP1, SCAMP4, WNK1, MYH9, FHIP1A, C8orf48, DMAC2, HS3ST5, FAM215A, SUPT5H, FPGS, GPR50, SLC44A4, TEKT1, ZC3H18,
KRTAP4-2, ZNF778, OAZ1, XRCC1, MRPS35, TAS2R13, SULT1B1, OPRM1, RBMS1, CNOT1, ATF6, FKBP4, GRIN2A, GYPB, SGMS1, PRRC2C, PYROXD1, MED25, ADIPOR2, D2HGDH, LHFPL1, ZNF805, KDM1B, PNKP, MKNK2,
RUBCN, ATP6V1A, RELCH, FCRL1, MRPS27, DPP3, ONECUT1, EEIG1, LOC100130548, SLC5A7, VRK3, RSPH4A, CSF3R, HDDC3, GPRIN3, KRT38, TRAPPC2L, PROZ, PRKD2, FYCO1, KLHDC4, HIF1AN, GEMIN7, SF3B2, LOC100505853,
ZSCAN22, FAM234B, EQTN, DEFB121, TRIM28, SLC19A2, LVRN, YJU2, DNAJB7, EIF4G1, UBE2M, PROSER1, SLC1A5, NUP62, ZNF283, POLR1G, TUBA4B, RAD52, ZNF384, CC2D2B, CACNG3, ELMO1, ERICH3, FGFR1OP2, TRPV4,
COASY, PIGN, AP3M1, CNOT11, TIMM50, LONP2, IL12RB2, ISLR, AQP4, SLC7A1, NRK, ITPKC, SLC9C2, CBLN4, PTBP1, PAF1, PDYN, DKFZp434L192, LOC100505978, ARK2N, PODN, NOSIP, SLC33A1, S100A5, LOC100507194,
ITFG2, MIPEP, HNRNPF, APLP2, PLP1, MARS1, HCN1, VASP, FGG, PIM3, SCGB3A2, EPS8L3, ALPP, GSE1, PRKCI, POLR3A, GJD3, ERCC1, KRT25, CNDP2, ATP6V1B2, ZNF671, NOP2, TBX4, IQUB,
GDF2, ADPGK, HNRNPUL1, UFM1, SCD, PAPPA2, LETM1, ORM2, GHRH, BTBD9, INTS13, MRPL51, SORCS1, LOC100507513, HCRTR1, EDDM3A, CCDC97, SNRNP70, NAT8, LNX2, HRC, CTDP1, PDE6C, FAM199X, CNNM2,
RBPJL, FAM3B, TIMD4, NIPA1, PRTN3, PAK6-AS1, BRD7, LOC285768, DDX47, SLC33A2, SH2D1B, GMIP, GHDC, RNF126, DOT1L, IMP3, VAT1L, MOB3A, BCAT2, TPI1, SERPINA5, SETDB2, BLTP2, TBC1D17, POLN,
CHP2, BAAT, CAMP, LOC284933, TTC5, C5, APOD, NEK9, PPP1R15A, MRGPRX1, AMMECR1, EGFLAM-AS2, SHKBP1, MCCC2, HTR1B, TRPC5, SELENOT, HMGCR, FAM47C, ZNF221, BLOC1S2, SCEL, GRWD1, FDFT1, PKHD1L1,
RAG2, DUOXA1, DUOX1, OMA1, CPLX1, ZC3H4, GOT2, ODF1, CNKSR2, FAM163A, VPS53, KDM5A, WDR18, PTGR3, PSMD5, NAT10, BTNL2, POLR2E, SLC6A13, NUFIP1, TAC1, SYNGR4, UGT2B17, ATP2A2, NCLN,
FOLR2, CORO2B, ATG9B, HLA-DQA1, UPK2, FGFBP3, SLC39A2, LIN28A, IRF3, EPB41L3, C9orf43, SLC22A24, ZNF214, SGTA, CPLX3, OSBPL3, MRPS9, OPRPN, TENT2, BICD1, ZNF660, NR1H2, GLDC, LOC100506406, KIR2DL4,
EFCAB5, GAREM1, ZMYM2, TMEM131, ERP29, GFRA2, SRSF8, LRRC8D, LINC00550, PSMC4, KCTD4, MAP1LC3B, TIGIT, GABRA1, AKT2, DYRK4, LOC253044, RPS19, LOC100286922, UTY, WFDC13, ARHGAP35, MAGEB18, VAV2, PPP2R1A,
RRP12, PADI4, DPM2, CLRN1-AS1, RNPEPL1, TESC, ADAD1, CEACAM8, AQP4-AS1, CYP1A2, WBP11, EXOSC5, TMEM41A
